Organism: Homo sapiens
Source: CellMarker 2.0
Tissue: Breast
Condition: Breast Cancer

Marker genes (5):
- ALDH1A3 (aldehyde dehydrogenase 1 family member A3): experiment (PMID 33727227)
- EZH2 (enhancer of zeste 2 polycomb repressive complex 2 subunit): experiment (PMID 35241110)
- GABRP (gamma-aminobutyric acid type A receptor subunit pi): experiment (PMID 33727227)
- KIT (KIT proto-oncogene, receptor tyrosine kinase): experiment (PMID 33727227)
- KRT5 (keratin 5): reported as CK5; experiment (PMID 31988452)

Cell type: Luminal progenitor cell, Breast, Breast Cancer
Cell Ontology: CL:0009116
Papers: Cytokeratin 5 alters β-catenin dynamics in breast cancer cells. Oncogene 2020 (PMID 31988452) | Single-Cell RNA Sequencing Reveals the Cellular Origin and Evolution of Breast Cancer in BRCA1 Mutation Carriers. Cancer research 2021 (PMID 33727227) | Single-cell and spatially resolved analysis uncovers cell heterogeneity of breast cancer. Journal of hematology & oncology 2022 (PMID 35241110)
